Organism: Homo sapiens
Source: ChEA3 tissue library, muscle
Content: genes co-expressed with the factor in samples of this tissue

Co-expressed genes (300):
EP300 SETD5 SIN3A YLPM1 TRRAP MAML1 NSD1 ARID1A POGZ BAZ2A ARHGEF11 CHD7 NCOA6 SETD2 KDM3B TCF20 HUWE1 BPTF AFDN PRRC2C MAML3 MLLT10 ZC3H13 GSE1 NIPBL
KMT2A ZKSCAN8 RSF1 CNOT1 PBRM1 EP400 PUM1 SPEN SP1 ZBTB34 GSK3B CHD8 GATAD2B TTC28 UBR4 PRPF8 RBM26 PRR14L ZNF609 MED12 NR2C2 DICER1 IGF1R CKAP5 NSD3
N4BP2 PHF12 RALGAPB LARP1 ADNP WNK1 ACVR2B DIP2B SYNRG SMARCC1 SETDB1 QSER1 VANGL2 ZNRF3 TOP2B ANKRD17 PHF8 NUP214 MERTK MYSM1 ARID2 PHF21A KAT6A IREB2 PTPRD
PRRC2B BCOR ZNF827 CPSF6 HECTD4 ZMIZ1 CHD6 KDR BCL9 TCERG1 EMSY TRIM33 RUNX1T1 RBM12B DSC2 CBL MBTD1 KDM2B MED13L CBX5 EIF4EBP2 DSG2 RBFOX2 KIAA1958 TJP1
NF1 MPDZ ZBED4 ERC1 NCBP3 ABI2 SYT2 CELF1 PDS5B ZNF711 DCAF16 STRBP C1orf226 FREM1 STOX2 DENND5B CHD4 CTTNBP2 PUM2 ZBTB39 ZMYM3 UNC5C ELFN1 POU2F1 DDX17
IGF2BP1 PHF21B SFSWAP CDK12 TRIM24 ASXL3 PI4KA ARHGAP32 TRIM71 HTT DIP2A ZNF608 SNRNP200 ARHGAP35 ATF7IP EIF4G3 MTR PBX1 FAM117B PROX1 GARNL3 SEMA6D PHIP TSHZ1 ALMS1
TANC2 DUSP16 NCOA2 SPIN4 ZNF292 SCAF4 WAC SON ZC3H11A FAM193A TNKS WDR33 ASXL1 SEMA6A LRP4 REPS1 KHNYN BRD1 TET1 PHC1 MTCL2 PIAS1 ZBTB5 GTF2I GALNT8
GREB1 ZNF704 BOD1L1 LINGO1 FGFR2 KIF26A CTPS2 REST ADD2 CREBBP HIC2 NAV2 SALL2 ABLIM1 CTAGE3P HEATR5B SOS1 ETV3 MACROH2A1 RBM5 ATP11A MRTFB NOS1AP NUP153 PHACTR4
TSPAN18 PLCG1 DIDO1 ZFYVE16 EFNA2 IPO9 FGD6 ZNF767P PKN2 SALL4 LIG3 ATXN2 RAPGEF2 DNAH10OS SEC24B ARHGAP42 TNIK CEP95 BAZ1B SEPTIN3 ADGRL1 ZNF516 PRICKLE1 STRN KIF21A
ZDBF2 LIN28B MTOR TPR DMTF1 ZNF24 PLAGL2 WDFY3 PCDHGC4 ZBTB10 FAM169A MARCHF6 KAT6B NCOR1 AFF4 HIPK2 ZNF521 PBX2 ATXN1L CYFIP2 PRKDC BACH2 AGO1 GFRA3 SIMC1
ZNF532 DSP SYCP2L NOL4L IGDCC3 DLG2 CBFA2T2 MAP3K1 KANSL1 KMT2E HCFC1 SALL1 BAHCC1 PATZ1 CELSR3 ZNF496 NINL BRWD3 RFX3 BCORL1 ZMYM2 GLCCI1 MEX3A RIMKLB ZNF507
CACHD1 LEF1 GRIP1 PLEKHA8 ICE1 POGK NLGN4X ZIC3 ATAD2B EPB41L3 WDR27 HIP1 SFMBT2 SDK2 PPP1R10 PRRC2A BMPR2 NKTR ARHGAP5 ERBB4 PAXBP1 USP9X ZKSCAN1 FAM120B INTS3

Transcription factor: ZNF318 (zinc finger protein 318)
